Organism: Rattus norvegicus
Source: Gene Ontology annotations
Aspect: biological process
Evidence codes: IEA electronic annotation; ISO sequence orthology

Genes annotated directly (1):
- Mthfd1l (methylenetetrahydrofolate dehydrogenase (NADP+ dependent) 1-like): involved in, IEA; ISO

Further genes annotated to more specific terms (2):
- Mthfd2 (methylenetetrahydrofolate dehydrogenase (NADP+ dependent) 2, methenyltetrahydrofolate cyclohydrolase)
- Shmt2 (serine hydroxymethyltransferase 2)

GO term: formate metabolic process
The chemical reactions and pathways involving formate, also known as methanoate, the anion HCOO- derived from methanoic (formic) acid.
Identifier: GO:0015942
Synonyms: formate metabolism
Parent terms: is a monocarboxylic acid metabolic process
Child terms with annotated genes: formate biosynthetic process (3)
